Organism: Macaca mulatta
Source: Gene Ontology annotations
Aspect: molecular function
Evidence codes: IEA electronic annotation

Genes annotated directly: enables, IEA (10):
ALKBH1, NEIL1, NEIL2, NEIL3, NTHL1, OGG1, POLB, RPS3, XRCC5, XRCC6

GO term: class I DNA-(apurinic or apyrimidinic site) endonuclease activity
Catalysis of the cleavage of an AP site 3' of the baseless site by a beta-lyase mechanism, leaving an unsaturated aldehyde, termed a 3'-(4-hydroxy-5-phospho-2-pentenal) residue, and a 5'-phosphate.
Identifier: GO:0140078
Synonyms: AP site-DNA 5'-phosphomonoester-lyase activity; class I DNA-(apurinic or apyrimidinic site) lyase activity; DNA-(apurinic or apyrimidinic site) 5'-phosphomonoester-lyase activity; DNA-(apurinic or apyrimidinic site) lyase activity
Parent terms: is a DNA-(apurinic or apyrimidinic site) endonuclease activity; is a carbon-oxygen lyase activity
